GO term: amino acid transmembrane transport
Species: Caenorhabditis elegans
Database: Gene Ontology annotations
Description: The process in which an amino acid is transported across a membrane.
Identifier: GO:0003333
Synonyms: amino acid membrane transport
Parent terms: is a amino acid transport; is a transmembrane transport
Child terms with annotated genes: aspartate transmembrane transport (3); amino acid transmembrane export from vacuole (2); vacuolar amino acid transmembrane transport (1); amino acid import across plasma membrane (4); serine import into mitochondrion (6); L-alpha-amino acid transmembrane transport (39); basic amino acid transmembrane transport (3)
Aspect: biological process
Evidence codes: IBA biological aspect of ancestor; IDA direct assay; IEA electronic annotation

Genes annotated directly (2):
- aat-1 (Large neutral amino acids transporter small subunit 1): involved in, IDA PMID:14668347; IBA
- atgp-2 (Glycosyl hydrolase family 13 catalytic domain-containing protein): involved in, IDA PMID:14668347

Genes annotated directly: involved in, IBA (16):
aat-3, aat-9, slc-36.3, slc-36.2, aat-6, aat-4, aat-8, aat-5, Y51F10.4, skat-1, aat-7, F13H10.3, slc-36.5, slc-36.1, slc-36.4, aat-2

Genes annotated directly: involved in, IEA (4):
- B0454.6 (Cationic amino acid transporter C-terminal domain-containing protein)
- C50D2.2 (Cationic amino acid transporter C-terminal domain-containing protein)
- F23F1.6 (Cationic amino acid transporter C-terminal domain-containing protein)
- Y53F4B.12 (Amino acid permease/ SLC12A domain-containing protein)

Complexes and other annotated entities (1):
- nrfl-1-aat-6 complex: involved in, IEA

Further genes annotated to more specific terms (27):
slc-25A29, sfxn-1.5, eat-4, glt-4, sfxn-1.4, glt-6, snf-12, glt-5, laat-1, snf-1, sfxn-1.1, slc-25A18.2, sfxn-1.2, snf-10, slc-25A18.1, vglu-2, K02F3.2, vglu-3, ctns-1, glt-3, sfxn-2, snf-6, T10F2.2, mfsd-12, glt-7,
sfxn-1.3, glt-1
